Organism: Mus musculus
Source: MSigDB 2026.2.Mm, GO biological process

Members (22):
- Acaa2 (acetyl-CoA acyltransferase 2)
- Atp5if1 (ATP synthase inhibitory factor subunit 1)
- Bak1 (BCL2-antagonist/killer 1)
- Bcl2l1 (BCL2-like 1)
- Bok (BCL2-related ovarian killer)
- Ckmt1 (creatine kinase, mitochondrial 1, ubiquitous)
- Fzd9 (frizzled class receptor 9)
- Gclc (glutamate-cysteine ligase, catalytic subunit)
- Gsk3a (glycogen synthase kinase 3 alpha)
- Gsk3b (glycogen synthase kinase 3 beta)
- Hip1r (huntingtin interacting protein 1 related)
- Hspa1a (heat shock protein family A (Hsp70) member 1A)
- Ier3 (immediate early response 3)
- Lrrk2 (leucine-rich repeat kinase 2)
- Mpv17l (Mpv17 transgene, kidney disease mutant-like)
- Mul1 (mitochondrial ubiquitin ligase activator of NFKB 1)
- Siva1 (SIVA1, apoptosis-inducing factor)
- Slc25a5 (solute carrier family 25 (mitochondrial carrier, adenine nucleotide translocator), member 5)
- Slc35f6 (solute carrier family 35, member F6)
- Tmem102 (transmembrane protein 102)
- Tmem14a (transmembrane protein 14A)
- Zfp13 (zinc finger protein 13)

Gene list: GOBP_REGULATION_OF_MITOCHONDRIAL_OUTER_MEMBRANE_PERMEABILIZATION_INVOLVED_IN_APOPTOTIC_SIGNALING_PATHWAY
regulation of mitochondrial outer membrane permeabilization involved in apoptotic signaling pathway
Exact source: GO:1901028
